FATZ binding
Rattus norvegicus, Gene Ontology annotations

Binding to a member of the FATZ family of proteins, filamin-, actinin-, and telethonin-binding proteins of the Z-disc of striated muscle. FATZ proteins are located in the Z-disc of the sarcomere and are involved in a complex network of interactions with other Z-band components.

Identifier: GO:0051373
Synonyms: calsarcin 1 binding; calsarcin 2 binding; calsarcin 3 binding; calsarcin binding; FATZ 1 binding; FATZ 2 binding
Parent terms: is a cytoskeletal protein binding
Aspect: molecular function
Evidence codes: IEA electronic annotation; ISO sequence orthology

Genes annotated directly (3):
- Actn2 (actinin alpha 2): enables, IEA; ISO
- Tcap (titin-cap): enables, ISO
- Myoz1 (myozenin 1): enables, IEA; ISO
